mmu-miR-688
Mus musculus, Enrichr library TargetScan microRNA 2017

Set type: predicted targets of a microRNA
Resource: http://www.targetscan.org/

Genes (614):
Arl2bp, Kcnab2, Diras2, Crtc3, Cds2, Timp2, Strbp, Zfp512, Cldn9, Abcd4, Pcdhga5, Nat10, Wdr48, Tprg1, Mllt6, Slc22a15, Hoxa9, Cib1, Cdc42bpb, Fzd4, Fyn, Cdx1, Cldn7, Exoc1, LINC00598,
Arfgef2, Slc25a22, Pakap, Wfdc5, Spcs3, Smurf1, Rspo1, ZNF444, Cd177, Pon1, Slc9a9, Snx19, Enah, Slc38a12, Dcp1a, Ttyh3, Arhgdia, Pnma8a, Wasf2, Csf2, PCDHGB3, Lrrc17, Chdh, Tsnax, Rarg,
Btbd3, Lmo1, Ube2f, Cdc42se2, Ube2j1, Tmem121, Relt, Ctbp1, Cabp5, Zc2hc1c, Foxk1, Pcyt2, Ttbk2, Fam222b, Fmnl3, Scarf2, Lin28b, Arb2a, Ky, Mims2, Stat5b, Ube2e2, Clmn, Ing1, Pcdhga7,
Psd2, RNASE7, Senp6, Ubox5, Fkbp10, Slc7a14, Tsga13, Rere, Scrt2, Nf1, Lmo7, Trpm1, Aak1, F2rl2, Slc25a35, Esrrg, Cxcr3, Rabl6, C5ORF64, Kdm4a, Get1, Syn2, Pcyt1b, Slc23a1, H6pd,
Foxl2, Gnl1, Mrpl30, Ddah1, Vdr, Cox14, Tmem220, Anapc13, Slc19a2, Pagr1a, Lmnb2, Zc3h12c, Tex261, Axin2, C10ORF95, Vgll4, Pcdhga10, Lratd1, Slc37a3, Gpam, ZNF839, Lrrc14, Bnc2, Slc29a1, Pcdhgb5,
Ppara, Oaz2, Ntn1, Pcdhga6, Pcdhgb6, Celsr3, Dnm1, B4galt3, Cry2, Mroh1, Syt5, Slc22a3, Sh3bgrl2, Cnn1, Stard3nl, Psmd9, Map9, Rheb, Pcnp, Jmjd1c, Elovl6, Edn3, Adam22, Got1, Ednrb,
Jph4, Septin8, Trappc3, Pgbd5, Rp9, Arhgef7, Sel1l, Fhip2a, Fbxo16, Ube4b, Txndc5, Srp9, Ccdc92, Tmem237, Snrpd2, Kcnip1, Rspo3, Liph, Ctif, Tbccd1, Slc16a2, Kcnj12, Pcdhgc5, Eps15, Kctd2,
Pcdhgb4, Snx29, Cftr, Rnf40, Pgrmc2, Treh, Sec23ip, Cmss1, Itsn1, Ddx54, Junb, Kazn, Inafm1, Tpbg, Ttc5, Atp6v0e, Prr11, Wbp1l, Rbms2, Mrpl28, Epn3, Uggt1, Ehd3, Xpo4, Vps13a,
Nacc1, Hunk, Cx3cl1, Nxph3, Rap1gap2, Rrp15, Col18a1, Mapk9, Chtf8, Ankrd10, Gsc, Gnal, Cgnl1, Osbpl3, Tmem145, Lzts3, Rab11b, Mafg, Tshz2, Rnf115, Wasf3, C1ORF198, Tbc1d17, Pask, Galnt1,
Tmem151b, Asph, Gpr65, Clic4, Bclaf1, Pcdhgb1, Tnrc6b, Kctd11, Slc7a1, Mb, Smtn, Gja4, Mmp24, Zcchc2, Gfi1, Sh3tc2, Cass4, Marveld1, Scn9a, Lrrc4b, Pde8b, Hcn1, Rims4, Fbxo22, Cacnb1,
Ift81, Uhrf1, Tbcel, Edrf1, Grin2a, Ppp1r18, Hnrnpu, Cbx4, Pcdhga11, Slc6a7, Socs4, Snx31, B4galt1, Acvr2b, Celf1, Map3k2, Pcdhga1, Rabl3, Pax2, Pcdhgb2, Mier2, Ccdc50, Syndig1l, Kbtbd13, Plekha1,
Clcn5, Rprml, Chrna2, Tbx1, Cdon, Zfyve27, Scube1, Thrap3, Mical3, Arl15, Stxbp5, Arl10, Dlg3, Ntrk2, Sost, Prkag3, Efs, Myct1, Fgf17, Ulk3, Tra2b, B3gnt7, Sorbs1, Osr1, Rprm,
Cygb, Tmem245, Hoxa11, Lman2, Boll, Pcdhga8, Myh7b, Wfdc1, Ak4, Stc2, Tceanc2, Nat9, Hoxb8, Cntfr, Zfp532, Itgb3, Epas1, Clip3, Ppp2ca, Poll, Ccdc142, KRTAP9-4, Ncor2, Agap2, Klhl18,
Tmem243, Srpk1, Epb41l5, Zdhhc3, Cln8, Arhgap44, Eif3d, Hes5, Fut9, Nudt13, Akt1s1, Rab15, Gpr180, Hpse2, Fgf23, Myh10, Trim33, Eme1, Igfbp5, Kctd3, Ssr1, Pcgf3, Ubap2l, Ppargc1b, Sowahb,
KIAA1522, Arhgap28, GABPAP, Trarg1, Pcdhga2, Rnf222, Trim9, Dnal1, Rab40c, Adm, Pgr, Sec14l1, Spin1, Lhx5, Hmga2, Fam81a, Usp2, Irf4, Kcna7, Vcp, Nmnat2, Fam161a, Dlx3, Itpr3, SRRM5,
Btrc, Grik5, Pcdhgc3, Etv5, Brsk1, Unc5b, Nmt1, Smarcd1, Pyy, Pgpep1, Cyld, Akt3, Slc48a1, Tnk2, Csrp1, Mettl8, Iqsec3, Rhcg, Emsy, Sox1, Shf, Rnf220, Wdr35, Exd2, Adnp,
Phc2, Pdk3, Egln1, Pcdhga4, Pcdhga12, Bmpr1b, Sec22c, Tm2d3, Bad, Smpdl3a, Stx4a, Cdk6, Itih5, Phf21b, Tsku, Vax1, Ypel3, Cdh3, Deup1, Mturn, Shroom3, Tspan5, Il1r1, Armc8, Camk2n1,
Pard3, Ldlrap1, Vps18, Eif4e3, Dnm3, Larp4b, Cxcl14, Cacfd1, Phlda1, Klf12, Fmn1, Kctd12, Dmrta2, Itga6, Adm2, B3galnt1, Phtf2, Lypd6, Irf2bp2, Adgrf4, Pcdhgc4, Pbx2, Pafah2, Pxmp4, E2f3,
Fnbp1, Olig3, Fam168b, Stk33, Jph2, Tmem82, Tacc1, Zbtb44, Tbc1d20, Dhx33, Adcyap1r1, Tnnc1, Il18r1, Dyrk2, Isl2, 2900026A02Rik, Cdpf1, Abl2, Plcb3, Pcdhga3, C1ql1, Tjp2, Cryba4, Slc29a4, Shb,
Nkx2-4, Iqsec1, Fosl2, Septin3, Zfp661, Amfr, Ssr3, Cpne7, Epcam, Frs2, Bach2, Faim2, Tmem268, Tnrc6c, C3ORF62, Gjd3, Cdx2, Tsc22d1, Pik3r1, Mlec, Zfp740, Dock4, HLA-DPA1, Bcr, Dchs1,
Lmf2, Sox8, Celsr2, Foxe3, Gata4, Sardh, Gpd1l, Extl2, Fam199x, Entpd7, Galnt2, Spry4, Chd5, Notch2, Coro2a, Pcdhgb7, Nxph1, Phf23, Plekhb2, Pdpk1, Agap3, Orai2, Pygo2, Stx18, Tmem240,
Fbxo46, E2f7, Trappc2l, Ccnf, Podnl1, Zar1, Fsd1l, Cidec, C12ORF66, Dcun1d4, Atp6v1b2, Nfasc, Tmem50a, Cnr1, Slc1a1, Nubp2, Tarbp1, Sart3, Tmcc3, ZNF831, Tssk6, Nacc2, Per3, Ndufa10, Timeless,
Nalf1, Abcb6, Nkx3-2, Usp12, Ch25h, Phf2, Calb2, Mgat4a, Ereg, Nek9, Pik3ip1, Pcolce2, Tead1, Aqp2, Igfbp7, C8ORF82, D630045J12Rik, Cmklr2, Atp2a3, Stk11, Efemp2, Zmiz2, Szt2, Tyrp1, Cep19,
Cebpd, Micu1, Zic4, Epx, Ubl3, Spdl1, Rnf169, Ddn, Trp53i11, Pptc7, Agfg1, Sec14l5, Zdhhc7, Coro2b, Tbx21, Ror2, Rab6a, Wwox, Mpp2, Nufip2, Ptms, Cyb5b, Pcdhga9, Mapk10, Trpv6,
Ypel1, Inpp5a, Entpd2, Traf3, Mtch2, Gapvd1, Nrtn, Taok3, Eif4a1, Csnk1g1, Rd3, Mphosph6, Muc4, KCNJ18
